# Takenouchi-Kosaki syndrome

Organism: Homo sapiens
Source: Orphanet rare diseases and associated genes

A rare multiple congenital anomalies/dysmorphic syndrome with intellectual disability characterized by global developmental delay, intellectual disability, macrothrombocytopenia, lymphedema, and dysmorphic facial features (like synophrys, ptosis, eversion of the lateral portion of the lower eyelid, and thin upper lip, among others). Additional reported manifestations include cardiac and genitourinary anomalies, sensorineural hearing loss, ophthalmologic abnormalities, skeletal anomalies, and immunodeficiency. Brain imaging may show enlarged ventricles, cerebellar atrophy, or white matter changes.

Associated genes (1):
- CDC42 (cell division cycle 42): disease-causing germline mutation(s), PMID:26386261 PMID:26708094

Identifier: ORPHA:487796
Parent terms: is a Multiple congenital anomalies/dysmorphic syndrome-intellectual disability; is a Disorder with multisystemic involvement and primary lymphedema; is a Rare miscellaneous disease with inflammatory bowel disease; is a Genetic multiple congenital anomalies/dysmorphic syndrome-intellectual disability; is a Syndromic constitutional thrombocytopenia
